Gene list: Positive Regulation of Hemostasis (GO:1900048)
Species: Homo sapiens
Database: Enrichr library GO Biological Process 2026
Set type: genes annotated to a Gene Ontology biological process
Resource: http://www.geneontology.org/

Genes (9):
- EMILIN1 (elastin microfibril interfacer 1)
- F2 (coagulation factor II, thrombin)
- ENPP4 (ectonucleotide pyrophosphatase/phosphodiesterase 4)
- SERPINE1 (serpin family E member 1)
- F12 (coagulation factor XII)
- HPSE (heparanase)
- ST3GAL4 (ST3 beta-galactoside alpha-2,3-sialyltransferase 4)
- APOH (apolipoprotein H)
- F2R (coagulation factor II thrombin receptor)
